Organism: Homo sapiens
Source: miEAA, NPInter mature

microRNAs (63):
hsa-miR-1231, hsa-miR-124-3p, hsa-miR-1245a, hsa-miR-1253, hsa-miR-125b-2-3p, hsa-miR-1268a, hsa-miR-1285-3p, hsa-miR-129-1-3p, hsa-miR-129-2-3p, hsa-miR-1304-5p, hsa-miR-1321, hsa-miR-147a, hsa-miR-149-3p, hsa-miR-15a-3p, hsa-miR-17-3p, hsa-miR-1909-3p, hsa-miR-1914-3p, hsa-miR-198, hsa-miR-2115-3p, hsa-miR-28-3p, hsa-miR-296-3p, hsa-miR-30b-3p, hsa-miR-3120-3p, hsa-miR-3122, hsa-miR-3156-5p,
hsa-miR-3174, hsa-miR-3202, hsa-miR-33b-3p, hsa-miR-410-3p, hsa-miR-4271, hsa-miR-513b-5p, hsa-miR-513c-5p, hsa-miR-514b-3p, hsa-miR-515-3p, hsa-miR-516a-3p, hsa-miR-516b-3p, hsa-miR-517-5p, hsa-miR-518c-3p, hsa-miR-518d-3p, hsa-miR-518e-3p, hsa-miR-518f-3p, hsa-miR-519a-3p, hsa-miR-519b-3p, hsa-miR-519c-3p, hsa-miR-519e-3p, hsa-miR-520a-3p, hsa-miR-520c-3p, hsa-miR-522-3p, hsa-miR-523-3p, hsa-miR-525-3p,
hsa-miR-526a-5p, hsa-miR-541-3p, hsa-miR-548g-3p, hsa-miR-563, hsa-miR-612, hsa-miR-625-3p, hsa-miR-627-5p, hsa-miR-654-3p, hsa-miR-660-5p, hsa-miR-708-3p, hsa-miR-762, hsa-miR-936, hsa-miR-938

microRNA set: JPH4
